# brief

Organism: Homo sapiens
Source: Harmonizome dataset GeneRIF Biological Term Annotations
Set type: biological term
Association: gene-biological term associations from literature-supported statements describing functions of genes
Measurement: association by literature curation

Genes (38):
ADRB3, AHR, ALK, APOE, BMP2, CCR2, CFL1, CLN3, CYP19A1, DAOA, DRD4, FASLG, FOXC1, GLS, H2AZ1, HBA1, HBEGF, HSPA1A, HSPA6, IGF1, IGF2, IGFBP1, KCNJ11, KISS1, LHCGR,
MAPK14, NPPC, OXTR, P2RY12, PEBP1, PITX2, PPARGC1A, PRKAB1, PSMD9, RIC3, SLC6A4, SMG1, TCF7L2
